Organism: Mus musculus
Source: Mouse Genome Informatics, Mammalian Phenotype annotations of single-gene genotypes

Genes whose perturbation gives this phenotype (4):
- Gcgr (glucagon receptor): Gcgr<tm1Jcp>/Gcgr<tm1Jcp> PMID:21853126
- Tle3 (transducin-like enhancer of split 3): Tle3<tm1Jcc>/Tle3<tm1Jcc> PMID:22434868
- Sel1l (sel-1 suppressor of lin-12-like (C. elegans)): Sel1l<Gt(CA0017)Wtsi>/Sel1l<Gt(CA0017)Wtsi> PMID:20170518
- Pcsk2 (proprotein convertase subtilisin/kexin type 2): Pcsk2<tm1Dfs>/Pcsk2<tm1Dfs> PMID:24456331

Phenotype: abnormal pancreatic alpha cell differentiation
atypical production of or inability to produce the cells of the pancreas that secrete glucagon, and/or accumulation of pancreatic alpha cell precursors
Identifier: MP:0009179
Synonyms: abnormal glucagon-secreting cell differentiation; abnormal pancreatic A cell differentiation
Parent terms: is a abnormal cell differentiation; is a abnormal pancreatic alpha cell morphology; is a abnormal endocrine pancreas development
